'de novo' IMP biosynthetic process
Candida parapsilosis CDC317, Gene Ontology annotations

The chemical reactions and pathways resulting in the formation of IMP, inosine monophosphate, by the stepwise assembly of a purine ring on ribose 5-phosphate.

Identifier: GO:0006189
Synonyms: 'de novo' IMP anabolism; 'de novo' IMP biosynthesis; 'de novo' IMP formation; 'de novo' IMP synthesis
Parent terms: is a IMP biosynthetic process
Aspect: biological process
Evidence codes: IEA electronic annotation

Genes annotated directly (3):
- ADE2 (phosphoribosylaminoimidazole carboxylase): acts upstream of or within, IEA
- ADE5,7 (bifunctional aminoimidazole ribotide synthase/glycinamide ribotide synthase): acts upstream of or within, IEA
- ADE6 (phosphoribosylformylglycinamidine synthase): acts upstream of or within, IEA
